RTF1 (Saccharomyces cerevisiae): relations recorded in curated interaction databases

RTF1 interacts with ADH1 (BioGRID) [PMID 20732871]; CCT3 (IntAct) [PMID 19536198]; CDC21 (BioGRID) [PMID 11927560]; CDC73 (IntAct/BioGRID) [PMID 11805826, 11884586, 11927560, 12242279, 14759368, 16429126 and 6 more]; CHD1 (IntAct/BioGRID) [PMID 12682017, 16429126, 17576814, 29019976]; CKS1 (BioGRID) [PMID 23825181]; CTR9 (IntAct/BioGRID) [PMID 11805826, 11927560, 12242279, 12667454, 14759368, 16429126 and 5 more]; IMD4 (IntAct) [PMID 16429126]; INO80 (BioGRID) [PMID 26798134]; LCD1 (BioGRID) [PMID 26798134]; LEO1 (IntAct/BioGRID) [PMID 11805826, 11927560, 12242279, 14759368, 16429126, 16554755 and 3 more]; PAF1 (IntAct/BioGRID) [PMID 11805826, 11884586, 11927560, 12242279, 14759368, 16429126 and 6 more]; SEN1 (IntAct) [PMID 16554755]; SSA2 (IntAct) [PMID 19536198].
RTF1 is in a complex with CDC73 (IntAct) [PMID 14681455]; CTR9 (IntAct) [PMID 14681455]; LEO1 (IntAct) [PMID 14681455]; PAF1 (IntAct) [PMID 14681455].